Organism: Homo sapiens
Source: Alliance of Genome Resources disease annotations
Evidence codes: IAGP association of genotype and phenotype

Associated genes (1):
- TTC21A (tetratricopeptide repeat domain 21A): implicated, IAGP

Disease: spermatogenic failure 37
A spermatogenic failure characterized by multiple morphologic abnormalities of the flagella, asthenoteratozoospermia, and infertility that has material basis in homozygous or compound heterozygous mutation in the TTC21A gene on chromosome 3p22.2.
Identifier: DOID:0111927
Synonyms: SPGF37
Parent terms: is a autosomal recessive disease; is a spermatogenic failure
